Organism: Schizosaccharomyces pombe
Source: PomBase single-locus phenotype annotations

Genes whose perturbation gives this phenotype (2):
- alp7 (kinetochore-associated protein Alp7): mia1-1-300 (partial_amino_acid_deletion, Not assayed or wild type, Other) PMID:19879140
- dis1: dis1-Bam/C (partial_amino_acid_deletion, Not assayed or wild type, gel electrophoresis) PMID:9078390; dis1-Spe (partial_amino_acid_deletion, Not assayed or wild type, gel electrophoresis) PMID:9078390; dis1-deltaKpnBam (partial_amino_acid_deletion, Not assayed or wild type, gel electrophoresis) PMID:9078390

Phenotype: normal microtubule binding
A molecular function phenotype in which occurrence of microtubule binding by a gene product (usually a protein) in a mutant is normal (i.e. indistinguishable from wild type). The relevant gene product may be encoded by the mutated gene, or by a different gene.
Identifier: FYPO:0006725
Parent terms: is a normal molecular function
